GO term: ornithine decarboxylase inhibitor activity
Species: Xenopus laevis
Database: Gene Ontology annotations
Description: Binds to and stops, prevents or reduces the activity of ornithine decarboxylase.
Identifier: GO:0008073
Parent terms: is a enzyme inhibitor activity; is a ornithine decarboxylase regulator activity
Aspect: molecular function
Evidence codes: IEA electronic annotation

Genes annotated directly (2):
- oaz1.S (ornithine decarboxylase antizyme 1 S homeolog): enables, IEA
- oaz2.S (ornithine decarboxylase antizyme 2 S homeolog): enables, IEA
